glioblastoma
Danio rerio, Alliance of Genome Resources disease annotations

A malignant astrocytoma characterized by the presence of small areas of necrotizing tissue that is surrounded by anaplastic cells as well as the presence of hyperplastic blood vessels, and that has material basis in abnormally proliferating cells derives from multiple cell types including astrocytes and oligondroctyes.

Identifier: DOID:3068
Synonyms: adult glioblastoma multiforme; GBM; glioblastoma multiforme; glioblastomas; grade IV adult astrocytic tumor; grade IV astrocytoma
Parent terms: is a malignant astrocytoma
Child terms with annotated genes: glioblastoma proneural subtype (1); gliosarcoma (3); brain glioblastoma multiforme (9)
Evidence codes: IEA electronic annotation

Associated genes (86):
- cdk6 (cyclin dependent kinase 6): marker via orthology, IEA based on CDK6 (Hsa)
- cpe (carboxypeptidase E): marker via orthology, IEA based on CPE (Hsa)
- enpp1 (ectonucleotide pyrophosphatase/phosphodiesterase 1): marker via orthology, IEA based on ENPP1 (Hsa)
- stat5a (signal transducer and activator of transcription 5a): marker via orthology, IEA based on STAT5A (Hsa)
- nfkbiaa (nuclear factor of kappa light polypeptide gene enhancer in B-cells inhibitor, alpha a): implicated via orthology, IEA based on NFKBIA (Hsa)
- pdgfrb (platelet-derived growth factor receptor, beta polypeptide): implicated via orthology, IEA based on PDGFRB (Hsa)
- lztr1 (leucine zipper like post translational regulator 1): implicated via orthology, IEA based on LZTR1 (Hsa)
- adgrb1a (adhesion G protein-coupled receptor B1a): marker via orthology, IEA based on ADGRB1 (Hsa)
- ptgs1 (prostaglandin-endoperoxide synthase 1): marker via orthology, IEA based on PTGS1 (Hsa); IEA based on Ptgs1 (Rno)
- fabp7a (fatty acid binding protein 7, brain, a): marker via orthology, IEA based on FABP7 (Hsa)
- rpl5a (ribosomal protein L5a): implicated via orthology, IEA based on RPL5 (Hsa)
- ctsbb (cathepsin Bb): marker via orthology, IEA based on CTSB (Hsa)
- pdgfba (platelet derived growth factor subunit Ba): implicated via orthology, IEA based on PDGFB (Hsa)
- l1cama (L1 cell adhesion molecule, paralog a): marker via orthology, IEA based on L1CAM (Hsa)
- arrb2b (arrestin, beta 2b): implicated via orthology, IEA based on ARRB2 (Hsa)
- fxn (frataxin): implicated via orthology, IEA based on FXN (Hsa)
- pgfb (placental growth factor b): implicated via orthology, IEA based on PGF (Hsa)
- atrx (ATRX chromatin remodeler): marker via orthology, IEA based on ATRX (Hsa)
- map1lc3a (microtubule-associated protein 1 light chain 3 alpha): implicated via orthology, IEA based on MAP1LC3A (Hsa)
- rpl5b (ribosomal protein L5b): implicated via orthology, IEA based on RPL5 (Hsa)
- heatr1 (HEAT repeat containing 1): marker via orthology, IEA based on HEATR1 (Hsa)
- nfkbiab (nuclear factor of kappa light polypeptide gene enhancer in B-cells inhibitor, alpha b): implicated via orthology, IEA based on NFKBIA (Hsa)
- kcnc2 (potassium voltage-gated channel subfamily C member 2): marker via orthology, IEA based on KCNC2 (Hsa)
- hrasa (HRas proto-oncogene, GTPase a): marker via orthology, IEA based on HRAS (Hsa)
- xrcc1 (X-ray repair complementing 1): implicated via orthology, IEA based on XRCC1 (Hsa)
- pik3cd (phosphatidylinositol-4,5-bisphosphate 3-kinase, catalytic subunit delta): marker via orthology, IEA based on PIK3CD (Hsa)
- cbx6b (chromobox 6b): marker via orthology, IEA based on CBX6 (Hsa)
- usp22 (ubiquitin specific peptidase 22): implicated via orthology, IEA based on UBP8 (Sce)
- map2k2b (mitogen-activated protein kinase kinase 2b): marker via orthology, IEA based on MAP2K2 (Hsa)
- pdgfbb (platelet derived growth factor subunit Bb): implicated via orthology, IEA based on PDGFB (Hsa)
- pik3cb (phosphatidylinositol-4,5-bisphosphate 3-kinase, catalytic subunit beta): marker via orthology, IEA based on PIK3CB (Hsa) | implicated via orthology, IEA based on PIK3CB (Hsa)
- ptgs2b (prostaglandin-endoperoxide synthase 2b): marker via orthology, IEA based on PTGS2 (Hsa); IEA based on Ptgs2 (Rno)
- mmp2 (matrix metallopeptidase 2): marker via orthology, IEA based on MMP2 (Hsa)
- cbx6a (chromobox 6a): marker via orthology, IEA based on CBX6 (Hsa)
- chaf1b (chromatin assembly factor 1, subunit B): marker via orthology, IEA based on CHAF1B (Hsa)
- mdm2 (MDM2 proto-oncogene): implicated via orthology, IEA based on MDM2 (Hsa)
- egf (epidermal growth factor): implicated via orthology, IEA based on EGF (Hsa)
- adgrb1b (adhesion G protein-coupled receptor B1b): marker via orthology, IEA based on ADGRB1 (Hsa)
- kras (KRas proto-oncogene, GTPase): marker via orthology, IEA based on KRAS (Hsa)
- ezh2 (enhancer of zeste 2 polycomb repressive complex 2 subunit): implicated via orthology, IEA based on EZH2 (Hsa)
- bag3 (BAG cochaperone 3): implicated via orthology, IEA based on Bag3 (Rno)
- cdk4 (cyclin dependent kinase 4): implicated via orthology, IEA based on CDK4 (Hsa)
- aspm (assembly factor for spindle microtubules): marker via orthology, IEA based on ASPM (Hsa)
- cpeb1b (cytoplasmic polyadenylation element binding protein 1b): implicated via orthology, IEA based on Cpeb1 (Rno)
- ptgs2a (prostaglandin-endoperoxide synthase 2a): marker via orthology, IEA based on Ptgs2 (Rno); IEA based on PTGS2 (Hsa)
- pgfa (placental growth factor a): implicated via orthology, IEA based on PGF (Hsa)
- tncb (tenascin Cb): marker via orthology, IEA based on TNC (Hsa)
- tnca (tenascin Ca): marker via orthology, IEA based on TNC (Hsa)
- cbx8a (chromobox 8a): marker via orthology, IEA based on CBX8 (Hsa)
- adgrl4 (adhesion G protein-coupled receptor L4): marker via orthology, IEA based on ADGRL4 (Hsa), Adgrl4 (Rno)
- il16 (interleukin 16): marker via orthology, IEA based on Il16 (Rno)
- rb1 (retinoblastoma 1): implicated via orthology, IEA based on RB1 (Hsa)
- fabp7b (fatty acid binding protein 7, brain, b): marker via orthology, IEA based on FABP7 (Hsa)
- stat3 (signal transducer and activator of transcription 3 (acute-phase response factor)): marker via orthology, IEA based on STAT3 (Hsa)
- slc7a5 (solute carrier family 7 member 5): marker via orthology, IEA based on SLC7A5 (Hsa)
- ptprb (protein tyrosine phosphatase receptor type b): marker via orthology, IEA based on PTPRB (Hsa)
- rpl35a (ribosomal protein L35a): marker via orthology, IEA based on RPL35A (Hsa)
- si:ch211-226m16.2 (si:ch211-226m16.2): marker via orthology, IEA based on CHI3L1 (Hsa)
- map2k2a (mitogen-activated protein kinase kinase 2a): marker via orthology, IEA based on MAP2K2 (Hsa)
- akt3b (AKT serine/threonine kinase 3b): implicated via orthology, IEA based on AKT3 (Hsa)
- mgmt (O-6-methylguanine-DNA methyltransferase): implicated via orthology, IEA based on MGMT (Hsa)
- idh1 (isocitrate dehydrogenase (NADP(+)) 1): implicated via orthology, IEA based on IDH1 (Hsa)
- akt3a (AKT serine/threonine kinase 3a): implicated via orthology, IEA based on AKT3 (Hsa)
- cbx7a (chromobox 7a): marker via orthology, IEA based on CBX7 (Hsa)
- cbx7b (chromobox 7b): marker via orthology, IEA based on CBX7 (Hsa)
- hrasb (HRas proto-oncogene, GTPase b): marker via orthology, IEA based on HRAS (Hsa)
- actr3 (actin related protein 3): marker via orthology, IEA based on ACTR3 (Hsa)
- l1camb (L1 cell adhesion molecule, paralog b): marker via orthology, IEA based on L1CAM (Hsa)
- ndrg4 (NDRG family member 4): marker via orthology, IEA based on NDRG4 (Hsa)
- e2f1 (E2F transcription factor 1): marker via orthology, IEA based on E2F1 (Hsa)
- ctsba (cathepsin Ba): marker via orthology, IEA based on CTSB (Hsa)
- serping1 (serpin peptidase inhibitor, clade G (C1 inhibitor), member 1): implicated via orthology, IEA based on Serping1 (Rno)
- tp53 (tumor protein p53): implicated via orthology, IEA based on Trp53 (Mmu)
- mmp9 (matrix metallopeptidase 9): marker via orthology, IEA based on MMP9 (Hsa)
- nras (NRAS proto-oncogene, GTPase): implicated via orthology, IEA based on NRAS (Hsa)
- arrb2a (arrestin, beta 2a): implicated via orthology, IEA based on ARRB2 (Hsa)
- cbx8b (chromobox 8b): marker via orthology, IEA based on CBX8 (Hsa)
- ptn (pleiotrophin): marker via orthology, IEA based on PTN (Hsa)
- cpeb1a (cytoplasmic polyadenylation element binding protein 1a): implicated via orthology, IEA based on Cpeb1 (Rno)
- ptprbl (protein tyrosine phosphatase receptor type B, like): marker via orthology, IEA based on PTPRB (Hsa)
- stat5b (signal transducer and activator of transcription 5b): marker via orthology, IEA based on STAT5A (Hsa)
- ctsh (cathepsin H): marker via orthology, IEA based on CTSH (Hsa)
- brd7 (bromodomain containing 7): marker via orthology, IEA based on BRD7 (Hsa)
- becn1 (beclin 1, autophagy related): marker via orthology, IEA based on BECN1 (Hsa)
- cdkn2 (cyclin dependent kinase inhibitor 2): implicated via orthology, IEA based on CDKN2A (Hsa)
- kdr (kinase insert domain receptor (a type III receptor tyrosine kinase)): implicated via orthology, IEA based on KDR (Hsa)

Further genes annotated to more specific terms (9):
eef2l2, eef2b, ncam1b, dre-mir-139, eef2a.2, eef2a.1, lrrc32, sufu, ncam1a
